Organism: Canis lupus familiaris
Source: Gene Ontology annotations
Aspect: biological process
Evidence codes: IBA biological aspect of ancestor; IEA electronic annotation

Genes annotated directly (2):
- A0A8I3PNI8: involved in, IBA
- EIF4A2 (eukaryotic translation initiation factor 4A2): involved in, IBA

Genes annotated directly: involved in, IEA (18):
A0A8I3NX46, A0A8I3P779, DENR, EIF2B1, EIF2B2, EIF2B5, EIF2S2, EIF3A, EIF3B, EIF3D, EIF3E, EIF3F, EIF3G, EIF3H, EIF3J, EIF3K, EIF3L, LOC479795

Genes annotated directly: involved in, IBA; IEA (5):
- A0A8I3N1I0
- EIF2B3 (eukaryotic translation initiation factor 2B subunit gamma)
- EIF3I (eukaryotic translation initiation factor 3 subunit I)
- EIF3M (eukaryotic translation initiation factor 3 subunit M)
- EIF4A1 (eukaryotic translation initiation factor 4A1)

Further genes annotated to more specific terms (11):
- EIF2S3 (eukaryotic translation initiation factor 2 subunit gamma)
- LOC119868749 (eukaryotic translation initiation factor 2 subunit 3, X-linked-like)
- MIF4GD (MIF4G domain containing)
- MCTS1 (MCTS1 re-initiation and release factor)
- EIF2D (eukaryotic translation initiation factor 2D)
- DHX29 (DExH-box helicase 29)
- LOC487150 (malignant T-cell-amplified sequence 1-like)
- EIF5 (eukaryotic translation initiation factor 5)
- LOC612587 (eukaryotic translation initiation factor 2 subunit 2-like)
- SLBP (stem-loop histone mRNA binding protein)
- MTIF2

GO term: cytoplasmic translational initiation
The process preceding formation of the peptide bond between the first two amino acids of a protein in the cytoplasm. This includes the formation of a complex of the ribosome, mRNA or circRNA, and an initiation complex that contains the first aminoacyl-tRNA.
Identifier: GO:0002183
Parent terms: is a translational initiation; part of cytoplasmic translation
Child terms with annotated genes: formation of translation preinitiation complex (10); formation of cytoplasmic translation initiation complex (14); translation reinitiation (4); cap-dependent translational initiation (3)
